articulation disorder
Drosophila melanogaster, Alliance of Genome Resources disease annotations

A speech disorder that involves mispronouncing speech sounds by omitting, distorting, substituting, or adding sounds which can make speech difficult to understand.

Identifier: DOID:4186
Synonyms: articulation disorders; articulation impairment; developmental articulation disorder; developmental articulation disorders; disarticulation disorder; disarticulation disorders
Parent terms: is a speech disorder
Child terms with annotated genes: Dysarthria (1)
Evidence codes: IEA electronic annotation

Associated genes (2):
- FoxP (Forkhead box P): implicated via orthology, IEA based on FOXP2 (Hsa)
- Nrx-IV (Neurexin IV): implicated via orthology, IEA based on CNTNAP2 (Hsa)

Further genes annotated to more specific terms (1):
- PolG1 (DNA polymerase gamma subunit 1)
